GO term: cardioblast migration to the midline involved in heart rudiment formation
Species: Danio rerio
Database: Gene Ontology annotations
Description: The orderly movement of a cardioblast toward the midline that contributes to the initial appearance of the heart rudiment.
Identifier: GO:0003319
Parent terms: is a cell migration to the midline involved in heart development; part of heart rudiment formation
Aspect: biological process
Evidence codes: IGI genetic interaction; IMP mutant phenotype

Genes annotated directly (5):
- ednrab (endothelin receptor type Ab): acts upstream of or within, IGI with ZFIN:ZDB-GENO-140411-5, ZFIN:ZDB-MRPHLNO-070829-1 PMID:23951404
- fn1a (fibronectin 1a): acts upstream of or within, IGI with ZFIN:ZDB-GENO-130530-5, ZFIN:ZDB-MRPHLNO-070911-3 PMID:23951404; IGI with ZFIN:ZDB-GENO-131017-1 PMID:23951404; IGI with ZFIN:ZDB-GENO-140411-5, ZFIN:ZDB-MRPHLNO-050620-2 PMID:23951404; IGI with ZFIN:ZDB-GENO-140411-5, ZFIN:ZDB-MRPHLNO-070829-1 PMID:23951404
- s1pr2 (sphingosine-1-phosphate receptor 2): acts upstream of or within, IGI with ZFIN:ZDB-GENO-130530-5, ZFIN:ZDB-MRPHLNO-070911-3 PMID:23951404; IGI with ZFIN:ZDB-GENO-140411-5, ZFIN:ZDB-MRPHLNO-050620-2 PMID:23951404; IMP PMID:23951404
- spns2 (SPNS lysolipid transporter 2, sphingosine-1-phosphate): acts upstream of or within, IGI with ZFIN:ZDB-GENO-131017-1 PMID:23951404; IMP PMID:23951404
- vegfaa (vascular endothelial growth factor Aa): acts upstream of or within, IMP PMID:28230770
